Gene set: Tongue-immune Cell
Species: Homo sapiens
Database: Enrichr library Tabula Sapiens
Set type: marker genes of a cell type
Resource: https://tabula-sapiens-portal.ds.czbiohub.org/

Genes (100):
ACTG1 B2M BTG1 CD74 CST3 CXCR4 EEF1A1 EIF1 FAU FOS FTH1 FTL GAPDH GPR183 H3-3B HLA-A HLA-DPA1 HLA-DRA HLA-DRB1 HSP90AA1 IL7R JUND MT-ATP6 MT-CO1 MT-CO2
MT-CO3 MT-CYB MT-ND1 MT-ND2 MT-ND3 MT-ND4 NFKBIA PTMA RACK1 RGS1 RPL10A RPL11 RPL12 RPL13A RPL14 RPL15 RPL18 RPL18A RPL19 RPL21 RPL26 RPL27A RPL28 RPL29 RPL3
RPL30 RPL32 RPL34 RPL35A RPL36 RPL37 RPL37A RPL39 RPL41 RPL5 RPL6 RPL7A RPL8 RPL9 RPLP1 RPLP2 RPS11 RPS13 RPS14 RPS15 RPS15A RPS16 RPS18 RPS19 RPS2
RPS20 RPS21 RPS23 RPS24 RPS27 RPS27A RPS28 RPS29 RPS3 RPS3A RPS4X RPS6 RPS7 RPS8 RPS9 RPSA S100A4 S100A9 SRGN TMSB10 TMSB4X TPT1 UBA52 VIM ZFP36L2
